PIGC (Homo sapiens): relations recorded in curated interaction databases

PIGC interacts with DPM2 (IntAct/HPRD) [PMID 10944123]; IRF9 (HPRD) [PMID 16169070]; KLF10 (IntAct/BioGRID) [PMID 21900206]; PIGA (IntAct/HPRD) [PMID 9463366, 10944123, 16162815]; PIGH (IntAct/HPRD) [PMID 9463366, 16162815]; PIGP (HPRD) [PMID 16162815]; PIGQ (IntAct/BioGRID/HPRD) [PMID 9463366, 16162815]; ZHX1 (IntAct/BioGRID) [PMID 16169070].
PIGC is in a complex with DPM2 (IntAct) [PMID 10944123, 14681455, 16162815, 32156170]; PIGA (IntAct/CORUM) [PMID 9463366, 10944123, 14681455, 16162815, 32156170]; PIGH (IntAct/CORUM) [PMID 9463366, 10944123, 14681455, 16162815, 32156170]; PIGP (IntAct) [PMID 10944123, 14681455, 16162815, 32156170]; PIGQ (IntAct/CORUM) [PMID 9463366, 10944123, 14681455, 16162815, 32156170]; PIGY (IntAct) [PMID 10944123, 14681455, 16162815, 32156170].